Organism: Mus musculus
Source: CellMarker 2.0
Tissue: Heart muscle
Condition: normal

Marker genes (2):
- Npr3 (natriuretic peptide receptor 3): experiment (PMID 33296652)
- Nrg1 (neuregulin 1): experiment (PMID 33296652)

Cell type: Endocardial cell, Heart muscle
Cell Ontology: CL:0002350
Papers: Cell-Type-Specific Gene Regulatory Networks Underlying Murine Neonatal Heart Regeneration at Single-Cell Resolution. Cell reports 2020 (PMID 33296652)
